Organism: Xenopus tropicalis
Source: Xenbase phenotype annotations

Genes whose perturbation gives this phenotype (1):
- dyrk1a (dual specificity tyrosine-(Y)-phosphorylation regulated kinase 1A): morpholino injection PMID:32467234; CRISPR PMID:32467234

Phenotype: decreased size of the telencephalon
An abnormal reduction in the size of the telencephalon.
Identifier: XPO:0128444
Synonyms: abnormally small telencephalon
